# absent facial muscle

Organism: Mus musculus
Source: Mouse Genome Informatics, Mammalian Phenotype annotations of single-gene genotypes

absence of any of the striated skeletal muscles innervated by the facial nerve (cranial nerve VII) that, among other things, control facial expression; facial muscles are derived from the second branchial/pharyngeal arch

Genes whose perturbation gives this phenotype (2):
- Hoxb1 (homeobox B1): Hoxb1<tm1Mrc>/Hoxb1<tm1Mrc> PMID:8898234; Hoxb1<tm2Mrc>/Hoxb1<tm2Mrc> PMID:8898234
- Tbx1 (T-box 1): Tbx1<tm2.2Bem>/Tbx1<tm2.2Bem> PMID:16452092

Identifier: MP:0030040
Synonyms: missing facial muscle
Parent terms: is a abnormal facial muscle morphology
